Regulator (lncRNA or gene): lnc-REG3G-3-1
Species: Homo sapiens
Database: LncTarD

Positively regulated targets (2):
- Leptin: Lung adenocarcinoma, ceRNA(miR-215-3p), cell migration(+);cell invasion(+); PMID 32903414
- SLC2A5 (solute carrier family 2 member 5): Lung adenocarcinoma, ceRNA(miR-215-3p), cell migration(+);cell invasion(+); PMID 32903414
